# PD158741

Organism: Homo sapiens
Source: Probes & Drugs

Targets (4):
- CA12 (carbonic anhydrase 12): biochemical pActivity 6.81
- CA9 (carbonic anhydrase 9): biochemical pActivity 6.65
- CA1 (carbonic anhydrase 1): biochemical pActivity 5.02
- CA2 (carbonic anhydrase 2): biochemical pActivity 8.09
